Pathway: JAK STAT pathway and regulation
Species: Homo sapiens
Database: INOH, ConsensusPathDB

Genes (310):
IL12RB1, MAPK10, IL4R, ACVRL1, IL1R1, IFNB1, CSNK1A1, KIT, LEPR, MTOR, CSK, JAK3, PTPN11, CSNK1G3, RPS6KB1, CD40LG, ACVR1B, IL12RB2, CDK7, MAP3K14, CSF2RA, RPS6KB2, CAMK2A, PRKACA, CNTFR,
MAPK14, RPS6KA1, MAP2K4, IFNA16, TXLNA, PRKG1, JAK2, IL10, MAP2K6, IRAK1, NGFR, PSMB7, PAK1, JAK1, PAK6, PRKG2, MAPK9, MAP4K3, FASLG, PRKAG1, MAP3K21, PRKAR2B, PRKAG2, IL5RA, EPOR,
TNF, ITK, IL13RA2, PSMC2, PLK3, IL10RB, EGFR, IL3, IL15, IL7R, CDC7, PSMD8, IL1A, AKT1, SRC, IRAK4, BMPR1A, PSMB9, IFNA17, CDK8, IKBKB, PSMD9, IFNGR2, KITLG, PRKCI,
MAP3K10, PDGFRA, GSK3B, PTK2B, PRKAB1, TNFSF10, PSMA2, ACVR2B, FGFR2, CDK5, PLK1, PSMD13, IL11, MAP4K2, RYK, PSMB3, CSNK1E, IL12A, BMPR1B, BTK, IFNGR1, AKT3, STAT5B, PSMB1, IL4,
PRKCE, IL17A, STAT6, LTK, MAPK1, IFNA13, ACVR2A, IFNAR1, KDR, GRK4, PSMD3, RPS6KA2, TGFBR2, PSMD4, MAP2K3, PRKAR1A, CSNK1G1, CDK1, NTRK1, PSMD11, PSMA4, MAPK8, PSMD1, MAP3K12, IL3RA,
SYK, FGFR4, EPO, IFNA14, STAT3, AMHR2, AKT2, ARAF, PSMB6, IL18, STAT4, MAP3K1, SOCS3, CDK9, PSMD12, RIPK3, PSMB10, PSMB5, CCNH, PAK4, FLT4, IFNA21, CAMK2D, GRB2, IL7,
IL12B, MAP2K7, SOS1, WEE1, STAT2, IL9, PRKCA, LIF, ACVR1, IL1B, PRLR, PRKACB, PSMD2, PSMB4, FYN, FGFR3, LCK, MOS, THPO, PSMA6, CSF2RB, PRKAG3, MAPKAPK5, IL6, PRKCH,
IL9R, PSMA7, IFNW1, TEC, PRKAR2A, PSMA3, RPS6KA6, PSMC5, IL10RA, PSMD7, MAP3K3, MAP2K2, IGF1R, MNAT1, PRKCD, PSMD10, RIPK1, PTK2, PSMB2, IKBKG, PSMB8, IFNG, PRKCZ, IL2RB, FGFR1,
BRAF, PDPK1, MAP3K8, PSMC3, GRK3, IL13RA1, CXCR1, CDK3, MAPK11, IL2RG, RAF1, CSF3, IL6R, IFNA8, CAMK2B, ZAP70, PRKAB2, MAPK7, KRAS, IFNA10, IFNA1, IFNAR2, PRKAA1, SOCS1, PRKCB,
GRK5, IL18R1, IL13, NLK, CSF3R, IL16, IL2RA, PSMC1, IL17RA, OSMR, IL6ST, TGFBR1, CSNK1G2, CXCL8, CSF2, MAP3K9, GRK6, LTA, MAP3K7, PAK2, MAPKAPK3, TYK2, HRAS, IFNA5, PSMA5,
LIFR, BMPR2, GSK3A, IL5, RIPK2, IL1R2, MKNK1, IFNA2, CHUK, PRKAA2, CXCR2, PSMD5, MET, PRKCQ, MAP3K13, IFNA6, MAP2K1, FLT1, INSR, IFNA7, IFNA4, IL1RAP, MAPK12, GFRA1, CDK6,
NRAS, PSMC4, MAPKAPK2, MAPK13, IL15RA, STAT5A, ALK, CDK4, BUB1B-PAK6, SOS2, PRKAR1B, IKBKE, MAPK3, MPL, PSMD6, PRKACG, MAP3K5, CDK2, RPS6KA3, GRK7, CAMK2G, CSNK1D, MAP3K2, GHR, MAP3K11,
TPTEP2-CSNK1E, PRKCG, PTPN6, PDGFRB, PSMA1, MAP2K5, STAT1, PAK5, GRK2, IRAK2
